microRNA set: COPI coating of Golgi vesicle
Species: Homo sapiens
Database: miEAA, miRPathDB GO Biological process mature

microRNAs (2):
- hsa-miR-485-3p
- hsa-miR-7-5p
